Organism: Homo sapiens
Source: Gene Ontology annotations
Aspect: biological process
Evidence codes: IBA biological aspect of ancestor; IDA direct assay; IEA electronic annotation; IGI genetic interaction; IMP mutant phenotype; ISS sequence or structural similarity

Genes annotated directly (12):
- ADAM9 (ADAM metallopeptidase domain 9): acts upstream of or within, IMP PMID:23437250
- APH1A (aph-1A gamma-secretase subunit): involved in, IMP PMID:12297508; IDA PMID:15274632
- MBTPS1 (membrane bound transcription factor peptidase, site 1): involved in, ISS (has input ATF6; part of response to endoplasmic reticulum stress); IEA
- MBTPS2 (membrane bound transcription factor peptidase, site 2): involved in, IGI with UniProtKB:O54862 (has input ATF6; part of response to endoplasmic reticulum stress; causally upstream of positive regulation of transcription by RNA polymerase II) PMID:11163209; IBA
- MMP7 (matrix metallopeptidase 7): acts upstream of or within, IMP PMID:23437250
- NCSTN (nicastrin): involved in, IDA PMID:15274632
- PSEN1 (presenilin 1): involved in, IDA PMID:15274632
- PSENEN (presenilin enhancer, gamma-secretase subunit): involved in, IDA PMID:15274632
- RHBDD1 (rhomboid domain containing 1): involved in, ISS; IEA
- SPPL2A (signal peptide peptidase like 2A): involved in, IDA PMID:16829951; IMP PMID:16829952; IDA PMID:17557115
- SPPL2B (signal peptide peptidase like 2B): involved in, IDA PMID:16829951; IMP PMID:16829952; IDA PMID:19114711; IMP PMID:22194595
- TGFB1 (transforming growth factor beta 1): involved in, IDA PMID:25310401

Shown not to apply (2):
- HM13 (histocompatibility minor 13): involved in, IMP PMID:16829952
- SPPL2C (signal peptide peptidase like 2C): involved in, IMP PMID:16829952

Complexes and other annotated entities (1):
- Gamma-secretase complex, APH1A-PSEN1 variant: involved in, IDA PMID:15274632

Further genes annotated to more specific terms (1):
PSEN2

GO term: membrane protein intracellular domain proteolysis
The proteolytic cleavage of a transmembrane protein leading to the release of an intracellular domain.
Identifier: GO:0031293
Parent terms: is a membrane protein proteolysis
Child terms with annotated genes: Notch receptor processing, ligand-dependent (1)
